# abnormal neuroanatomy (part 1 of 4)

Organism: Drosophila melanogaster
Source: FlyBase phenotype annotations (phenotypic class, or the anatomical structure affected)
Aspect: phenotypic class

Phenotype that is any abnormality in the anatomy of the nervous system (FBbt:00005093). 'nervous system' is defined as: 'All the nerve centers and nerve fibers in the central, visceral and peripheral nervous systems.'

Genes whose perturbation gives this phenotype (1075):
- 14-3-3epsilon: 14-3-3ε<j2B10> PMID:22500634; 14-3-3ε<18A2> PMID:22500634
- 14-3-3zeta: 14-3-3ζ<2.3> (larval stage, recessive) PMID:31412248; 14-3-3ζ<K52N> (adult stage) PMID:36001342
- 18w: 18w<03F247> PMID:26092715; 18w<js1> (larval stage) PMID:38996053; 18w<js3> (larval stage) PMID:38996053; 1 more
- ab: ab<clu-1> PMID:15363392; ab<clu-1> PMID:8513498; ab<k02807> PMID:16547170; 3 more
- abd-A: abd-A<MX1> (homeotic) PMID:15580266; abd-A<MX1> PMID:19799999
- Abd-B (Abdominal B): Abd-B<unspecified> (homeotic) PMID:15580266; Abd-B<UAS.cUa> (somatic clone, third instar larval stage) PMID:27381228; Abd-B<M1> (first instar larval stage) PMID:23633511; 1 more
- Abi: Abi<G4355> (third instar larval stage) PMID:30737382; Abi<G6718> (third instar larval stage) PMID:30737382; Abi<Δ20> PMID:25203209; 1 more
- Abl: Abl<ΔCR1.EGFP> (embryonic stage 15) PMID:31318326; Abl<4> (embryonic stage 15) PMID:31318326; Abl<4> (recessive) PMID:12441051; 21 more
- Abp1: Abp1<f05024> (third instar larval stage) PMID:24841972; Abp1<KO> (third instar larval stage) PMID:24841972
- Ace: Ace<PL00568> PMID:21305389; Ace<j50> (somatic clone, wandering third instar larval stage) PMID:15469930; Ace<j21> (somatic clone, wandering third instar larval stage) PMID:15469930
- acj6: acj6<6> (cell autonomous, somatic clone) PMID:15247920; acj6<6> (cell non-autonomous, male) PMID:15247920; acj6<6> (somatic clone) PMID:17276922; 4 more
- ACOX1: Acox1<CR00998-TG4.1> (adult stage, progressive) PMID:32169171
- Act57B: Act57B<E84K> (third instar larval stage) PMID:25066865
- Ada2b: Ada2b<1> PMID:18188155
- AdamTS-A: AdamTS-A<rnwy1> (third instar larval stage) PMID:28760813
- Adar: Adar<P> (adult stage, progressive) PMID:11254668
- Adf1: Adf1<hs.PD> PMID:10939338; Adf1<nal> PMID:10939338; Adf1<nal> PMID:23864680; 1 more
- ago: ago<F387> (somatic clone, third instar larval stage) PMID:18516287; ago<12A021> PMID:26092715
- AGO1: AGO1<k08121> PMID:25480915; AGO1<jj472> PMID:25480915
- AkhR: AkhR<null> (adult stage, nutrition conditional) PMID:27477513
- Akt: Akt<unspecified> (larval stage, somatic clone) PMID:19778508
- Ald1: Aldo<m4> (progressive, recessive) PMID:22882183
- Aldh: Aldh<KG02748> PMID:22952455
- Alg10 (ALG10 alpha-1,2-glucosyltransferase): Alg10<wgd> (P-stage) PMID:39191750; Alg10<wgd> (larval stage) PMID:39191750
- Alk: Alk<1> (somatic clone) PMID:17350579; Alk<8> (somatic clone) PMID:17350579; Alk<9> (somatic clone) PMID:17350579
- alpha-Cat: α-Cat<UAS.sgGFP> PMID:18166433
- alpha-Spec: α-Spec<RNAi.UAS> PMID:25310239; α-Spec<lm88> (recessive) PMID:17121810
- alphaCOP: αCOP<2750> (adult stage, progressive, somatic clone) PMID:37498742
- alphaTub84B: αTub84B<K40A> (larval stage, progressive) PMID:29122984; αTub84B<K40R.J> (larval stage, progressive) PMID:29122984
- amn: amn<1> (third instar larval stage) PMID:21422168
- amos (absent MD neurons and olfactory sensilla): amos<1> (embryonic stage) PMID:17260155
- Amph (Amphiphysin): Amph<26> (third instar larval stage) PMID:14627656
- AMPKalpha: AMPKα<3> PMID:20685962; AMPKα<1> (second instar larval stage) PMID:24337116; AMPKα<3> (second instar larval stage) PMID:24337116; 1 more
- amz: amz<1> (somatic clone) PMID:12571111
- ana2: ana2<169> (third instar larval stage) PMID:21920316; ana2<719> (third instar larval stage) PMID:21920316
- ana3: ana3<unspecified> (larval stage) PMID:36970983
- Ank2: Ank2<f02001> (third instar larval stage) PMID:18439406; Ank2<MB04517> (larval stage) PMID:25800091; Ank2<f02001> (larval stage) PMID:25800091; 5 more
- Ankle2: Ankle2<CRIMIC> (third instar larval stage) PMID:31735666; Ankle2<A> (third instar larval stage) PMID:25259927; Ankle2<A> (third instar larval stage) PMID:31735666; 1 more
- Antp: Antp<25> (embryonic stage) PMID:18948419; Antp<10C062> PMID:26092715; Antp<12P003> PMID:26092715
- aop: aop<1> PMID:12874129
- aos: aos<Δ7> (third instar larval stage) PMID:24139822
- ap: ap<P44> PMID:26092715; ap<KO1> (adult stage, recessive) PMID:37804590
- AP-1-2beta: AP-1-2β<Δ1> (pupal stage P5, somatic clone) PMID:30142146
- AP-2alpha: AP-2α<3> (prepupal stage P1, somatic clone) PMID:30142146; AP-2α<SH0460> (recessive) PMID:22474327; AP-2α<06694> (recessive) PMID:22474327; 3 more
- AP-2mu: AP-2μ<NN20> (pupal stage P5, somatic clone) PMID:30142146
- AP-2sigma: AP-2σ<ang-7> (adult stage, somatic clone) PMID:26920756; AP-2σ<KG02457> (recessive, somatic clone) PMID:22474327
- aph-1: aph-1<5072> (third instar larval stage) PMID:22038743
- aPKC: aPKC<k06403> PMID:16357871; aPKC<EX48> PMID:15157419; aPKC<Exc55> PMID:15157419; 1 more
- Aplip1: Aplip1<ex> (third instar larval stage) PMID:23904612; Aplip1<ex> (second instar larval stage) PMID:23904612; Aplip1<EK4> PMID:16332540
- Appl (beta amyloid protein precursor-like): Appl<d> (adult stage) PMID:22266106; Appl<d> (adult stage) PMID:31354437; Appl<d> PMID:10479682
- Arfip: Arfip<12> (third instar larval stage) PMID:23596322
- ari-1: ari-1<5777> (adult stage, somatic clone) PMID:10880484
- ari-2: ari-2<07768> PMID:16880123; ari-2<07768> (somatic clone) PMID:12818174
- Arl2: Arl2<Δ309> (somatic clone, third instar larval stage) PMID:26953351; Arl2<Δ156> (somatic clone, third instar larval stage) PMID:26953351
- Arpc1: Arpc1<Q25sd> (larval stage, somatic clone) PMID:35476974; Arpc1<Q25st> (third instar larval stage) PMID:27927957; Arpc1<Q25sd> (third instar larval stage) PMID:27927957
- ash2: ash2<1> (larval stage, somatic clone) PMID:25285447
- asp (abnormal spindle): asp<E3> (third instar larval stage) PMID:24142104
- aspn: aspn<1> (larval stage) PMID:16415365
- Atg1 (Autophagy-related 1): Atg1<EP3348> (dominant, embryonic stage) PMID:18636236; Atg1<00305> (larval stage) PMID:40156832; Atg1<unspecified> (embryonic stage) PMID:19056884
- Atg16: Atg16<d67> (adult stage) PMID:27708416
- Atg17: Atg17<MI01469> (adult stage) PMID:23819996
- Atg18a: Atg18a<KG03090> (adult stage, somatic clone - tissue specific) PMID:32165611; Atg18a<KG03090> PMID:19786572; Atg18a<Δ585> PMID:19786572
- Atg2: Atg2<unspecified> PMID:25481477; Atg2<EP3697> PMID:19786572
- Atg5: Atg5<5cc5> (P-stage) PMID:38408233
- Atg6: Atg6<1> (adult stage, somatic clone - tissue specific) PMID:32165611; Atg6<1> (P-stage) PMID:32165611; Atg6<1> (adult stage, somatic clone) PMID:25458013
- Atg7 (Autophagy-related 7): Atg7<d4> (adult stage) PMID:32165611; Atg7<d4> (P-stage) PMID:32165611
- Atg8a: Atg8a<G116X> (P-stage) PMID:38408233; Atg8a<3-31> (adult stage, recessive) PMID:38701988; Atg8a<3-1> (adult stage, recessive) PMID:38701988; 4 more
- atl: atl<2> (third instar larval stage) PMID:26906425; atl<2> (larval stage) PMID:19341724
- ato: ato<SA-KI> (adult stage) PMID:26824657; ato<w> (adult stage) PMID:24571981; ato<1> (adult stage) PMID:29576424; 10 more
- Atpalpha: Atpα<CJ5> (dominant) PMID:19455355; Atpα<DTS1R1> (dominant) PMID:19455355; Atpα<H64> (adult stage, dominant) PMID:12598616; 14 more
- Atx2: Atx2<X1> (adult stage, somatic clone) PMID:29772202
- Atxn7: Atxn7<KG02020> (adult stage) PMID:24493646
- aub: aub<sting-1> (recessive, third instar larval stage) PMID:25908854
- aurA: aurA<17961> PMID:17182871; aurA<14641> PMID:17182870; aurA<14641> PMID:17182871; 7 more
- aux: aux<CBD+J> PMID:22952455; aux<I670K> (maternal effect) PMID:16682530; aux<R927G> (adult stage) PMID:40178224
- azot: azot<DsRed(T4)> PMID:25601460
- B52: B52<s2249> (larval stage) PMID:27725692
- babo: babo<9> (somatic clone) PMID:12736205; babo<9> (somatic clone) PMID:18171686; babo<9> (somatic clone) PMID:24462039; 7 more
- babos: babos<1> (third instar larval stage) PMID:21903815
- Bacc: Bacc<15.5A> (adult stage) PMID:36695023
- baf (barrier to autointegration factor): baf<1> PMID:12902403
- ball: ball<E107> (larval stage) PMID:16301329; ball<2> (larval stage, somatic clone) PMID:25190057; ball<2> (larval stage) PMID:25190057
- Bap55: Bap55<LL05955> (recessive) PMID:21284845
- Bar: Bar<BB> PMID:2511049
- barc: barc<m4-2> (somatic clone) PMID:28935704
- baz: baz<4> PMID:15157419
- Bcat: Bcat<Δ> (adult stage, dominant) PMID:39838082
- bchs: bchs<5> (adult stage) PMID:12598614
- BckdhA: Bckdha<Δ> (adult stage, dominant) PMID:39838082
- BckdhB: Bckdhb<Δ> (adult stage, dominant) PMID:39838082
- bdl: bdl<EX2> (third instar larval stage) PMID:27131624
- bdwf: bdwf<d05488> (larval stage) PMID:37047316
- BEAF-32: BEAF-32<AB-KO> (adult stage) PMID:27226322; BEAF-32<NP6377> (adult stage, somatic clone) PMID:27226322; BEAF-32<AB-KO> (adult stage, somatic clone) PMID:27226322
- beag: beag<1> (third instar larval stage) PMID:22593074
- beat-IV: beat-IV<Δ65> PMID:38381608
- ben: ben<1> (recessive) PMID:8182464; ben<1> PMID:8394720; ben<1> PMID:18716220
- beta-Spec: β-Spec<unspecified> PMID:17215305; β-Spec<G113> (somatic clone) PMID:21128303; β-Spec<RNAi.UAS> (adult stage) PMID:25310239; 6 more
- beta4GalNAcTA: β4GalNAcTA<4.1> PMID:17151241
- bgm (bubblegum): bgm<1> (adult stage) PMID:26893370; bgm<1> PMID:29739804
- bif: bif<R38> (third instar larval stage) PMID:18356078; bif<R47> (third instar larval stage) PMID:18356078; bif<LH114> PMID:12467587; 3 more
- bleb: bleb<2> (larval stage) PMID:16415365; bleb<1> (larval stage) PMID:16415365
- Blimp-1: Blimp-1<17> (adult stage, somatic clone - tissue specific) PMID:35297965; Blimp-1<12> (adult stage, somatic clone - tissue specific) PMID:35297965
- Blos1: Blos1<EY06269> (dominant) PMID:25568125; Blos1<ex65> (dominant) PMID:25568125; Blos1<ex65> (third instar larval stage) PMID:27927957
- bora: bora<unspecified> (somatic clone) PMID:16890155
- Br140: Br140<S203> (somatic clone, third instar larval stage) PMID:18516287; Br140<S781> (somatic clone, third instar larval stage) PMID:18516287
- brat: brat<K1771> (somatic clone, third instar larval stage) PMID:18516287; brat<unspecified> (larval stage, somatic clone) PMID:25285447; brat<KK113206> (somatic clone, third instar larval stage) PMID:29576424; 10 more
- brk: brk<M68> PMID:12117808
- brm (brahma): brm<2> (recessive) PMID:21284845; brm<12C020> PMID:26092715; brm<9573> PMID:17164414
- brn: brn<l.6P6> PMID:16182276; brn<fs.107> (larval stage) PMID:30355446
- brp: brp<Δ190> (third instar larval stage) PMID:23960145; brp<Δ170> (third instar larval stage) PMID:23960145; brp<1.3> (third instar larval stage) PMID:19596851; 3 more
- Brr2: Brr2<09C117> (embryonic stage) PMID:30133436; Brr2<09C117> PMID:26092715; Brr2<13A036> PMID:26092715; 1 more
- BRWD3: BRWD3<s5349> (somatic clone) PMID:25666827
- Bsg: Bsg<δ265> PMID:19782733
- bsh: bsh<2> (somatic clone) PMID:23454478; bsh<1> (somatic clone) PMID:23454478
- bsk (basket): bsk<flp147E> (progressive, somatic clone) PMID:23264732; bsk<H15> (somatic clone, third instar larval stage) PMID:18516287; bsk<H15> (somatic clone) PMID:20035736; 6 more
- btl::Egfr: btl::Egfr<λ.UAS> (larval stage) PMID:21857667
- btv: btv<1> PMID:12642657
- bum: bum<unspecified> PMID:17164414
- bur: bur<e10> PMID:16322525; bur<k07130> PMID:16322525
- Bx: Bx<hdpR26> (adult stage) PMID:31426557
- C1GalTA: C1GalTA<js1> (larval stage) PMID:38996053; C1GalTA<2.1> (larval stage) PMID:18985719; C1GalTA<js2> (larval stage) PMID:38996053
- Ca-alpha1D: Ca-α1D<AR66> PMID:21106821
- Ca-beta: Ca-β<10> (P-stage, somatic clone) PMID:23722427; Ca-β<48> (P-stage, somatic clone) PMID:23722427
- cac: cac<TS2> PMID:19861494; cac<F> (adult stage, somatic clone) PMID:28742085; cac<S> PMID:21106821; 1 more
- CadN: CadN<M19> (adult stage, somatic clone) PMID:23352166; CadN<Δ14> (adult stage, somatic clone) PMID:23352166; CadN<Δ14> (somatic clone) PMID:21835342; 18 more
- cal1 (chromosome alignment defect 1): cal1<2k32> (embryonic stage, recessive) PMID:23979936; cal1<c03646> (embryonic stage, recessive) PMID:20940262
- Calx: Calx<B> PMID:16301334
- camo: camo<1> (larval stage) PMID:16415365
- CAP: CAP<49e> (adult stage) PMID:23293294
- Cap-D2: Cap-D2<09C106> PMID:26092715
- caps: caps<65.2> (recessive) PMID:18817735; caps<65.2> (adult stage) PMID:16423695; caps<C18fs> (adult stage, somatic clone) PMID:16423695; 3 more
- capt: capt<E636> (larval stage) PMID:18725959; capt<K304> (larval stage) PMID:18725959; capt<K304> (larval stage) PMID:16415365
- cas: cas<13C011> PMID:26092715; cas<j1C2> (embryonic stage) PMID:18077143; cas<20-1> (embryonic stage) PMID:18948419; 4 more
- CASK: CASK<β-null> (third instar larval stage) PMID:24062638; CASK<β-null> (larval stage, semidominant) PMID:37805506; CASK<β-null> (pharate adult stage) PMID:37805506
- cato: cato<513> (embryonic stage) PMID:20346138; cato<536> (embryonic stage) PMID:20346138
- cbc: cbc<e00083> (third instar larval stage) PMID:35132432; cbc<T7-1> (third instar larval stage) PMID:35132432
- Cbl (Cbl proto-oncogene): Cbl<1> PMID:10918586
- Cbp53E: Cbp53E<f00876> (conditional) PMID:22952455; Cbp53E<Mi41> (third instar larval stage) PMID:26167908; Cbp53E<Mi22> (third instar larval stage) PMID:26167908
- ccb: ccb<ks145> (adult stage) PMID:31754011; ccb<ks127> (adult stage) PMID:31754011
- CCKLR-17D1: CCKLR-17D1<88> (third instar larval stage) PMID:22331845; CCKLR-17D1<MB02688> (third instar larval stage) PMID:22331845
- CCT3: CCT3<512> (dominant, third instar larval stage) PMID:30539716
- Cdc42: Cdc42<2> PMID:20554864; Cdc42<2> (third instar larval stage) PMID:18701694; Cdc42<4> PMID:12716918; 3 more
- CdGAPr: CdGAPr<NP3053> PMID:17360775; CdGAPr<EY13451> PMID:17360775
- Cdk2: Cdk2<3> (third instar larval stage) PMID:28196412
- Cdk5alpha: Cdk5α<5D> (embryonic stage, recessive) PMID:17368005; Cdk5α<20C> (adult stage, progressive, somatic clone) PMID:22228754; Cdk5α<+t5.5> (progressive) PMID:29469033; 1 more
- Cdk8: Cdk8<H2480> (somatic clone, third instar larval stage) PMID:18516287
- cdm: cdm<164> (third instar larval stage) PMID:19403829; cdm<177> (third instar larval stage) PMID:19403829
- Ced-12 (Ced-12): Ced-12<c06760> (embryonic stage, germline clone) PMID:21283588; Ced-12<19F3> (embryonic stage) PMID:21283588
- CenG1A: CenG1A<Δ9> (larval stage, recessive) PMID:37470098
- cex: cex<KS181> PMID:8478679
- CG11426: CG11426<d05846> (third instar larval stage) PMID:34047015
- CG8176: Sgip1<KO-WS> (adult stage) PMID:39332416
- CG9003 (uncharacterized protein): CG9003<indel> (adult stage) PMID:31068592
- CG9171: CG9171<js2> (larval stage) PMID:38996053; CG9171<js3> (larval stage) PMID:38996053; CG9171<js1> (larval stage) PMID:38996053; 1 more
- ChAT: ChAT<ts2> (pupal stage, somatic clone, heat sensitive) PMID:15469930; ChAT<l13> PMID:19771146; ChAT<ts2> (somatic clone, wandering third instar larval stage, heat sensitive) PMID:15469930
- chb (chromosome bows): chb<4> (larval stage, somatic clone) PMID:35649352; chb<464> (P-stage, somatic clone) PMID:35649352; chb<3> (P-stage, somatic clone) PMID:35649352; 6 more
- cher (cheerio): cher<EPSΔ5> (embryonic stage) PMID:28894005; cher<c00273> (embryonic stage) PMID:21857973; cher<1> (embryonic stage) PMID:28894005; 3 more
- Chi: Chi<e5.5> (recessive) PMID:17276922
- chic (chickadee): chic<G1338> (somatic clone, third instar larval stage) PMID:18516287; chic<gdh-5> (embryonic stage) PMID:11257611; chic<221> (embryonic stage) PMID:11257611; 6 more
- chico: chico<1> (adult stage, somatic clone) PMID:32175842; chico<1> PMID:27048332; chico<1> (adult stage) PMID:22342328; 1 more
- chif (chiffon): chif<BG02820a> (third instar larval stage) PMID:21943192
- chinmo: chinmo<1> (somatic clone) PMID:23185131; chinmo<1> (somatic clone) PMID:19525942; chinmo<1> (somatic clone) PMID:22814608; 1 more
- chn (charlatan): chn<ECJ1> (embryonic stage, recessive) PMID:15703278; chn<34E> (embryonic stage, recessive) PMID:15737936; chn<19E> (embryonic stage, recessive) PMID:15737936
- chp: chp<2> (adult stage) PMID:22575127
- Cib2: Cib2<GD15199> (adult stage, conditional) PMID:23023331
- cindr: cindr<1> (larval stage, recessive) PMID:31412248
- Cip4: Cip4<1> PMID:20554864
- CkIIalpha: CkIIα<H3091> (somatic clone, third instar larval stage) PMID:18516287; CkIIα<G703> (somatic clone, third instar larval stage) PMID:18516287
- CkIIbeta: CkIIβ<mbuP1> PMID:16530986; CkIIβ<And> PMID:16530986
- ckn: ckn<A.R305Q> (embryonic stage) PMID:21430143; ckn<Y.A909V> (embryonic stage) PMID:21430143; ckn<L.Q34stop> (embryonic stage) PMID:21430143; 5 more
- Cln3: Cln3<ΔMB1> (third instar larval stage) PMID:26387958
- cmpy: cmpy<Δ8> (larval stage) PMID:25453556; cmpy<Δ8> (recessive, third instar larval stage) PMID:21750037
- cnc: cnc<1223> (P-stage, somatic clone) PMID:34348164; cnc<K6> (P-stage, somatic clone) PMID:34348164; cnc<VL110> (P-stage, somatic clone) PMID:34348164
- cnn: cnn<HK21> (pupal stage) PMID:30920370; cnn<HK21> (third instar larval stage) PMID:28351851
- cno: cno<ΔDIL.GFP> (P-stage) PMID:38323935; cno<R2> (somatic clone, third instar larval stage) PMID:28619817
- Cog1: Cog1<e02840> (third instar larval stage) PMID:28355134
- Col4a1: Col4a1<del.hs> (larval stage) PMID:28306099; Col4a1<js1> (larval stage) PMID:38996053
- comm: comm<Δe39> (embryonic stage) PMID:23696892; comm<Δe39> (embryonic stage 16) PMID:20570941; comm<072> (embryonic stage 16) PMID:15657595; 12 more
- comt: comt<1> (adult stage, heat sensitive) PMID:25519897; comt<clp> (larval stage) PMID:11388412; comt<4> (heat sensitive) PMID:11593041; 2 more
- cora: cora<5> PMID:16014728; cora<14> (third instar larval stage) PMID:35394012; cora<k08713> PMID:16014728
- Cpes: Cpes<KO> PMID:30185559
- Crag: Crag<GG43> (larval stage) PMID:41325493
- CrebB: CrebB<S162> (third instar larval stage) PMID:22331845
- crn: crn<unspecified> PMID:17178401; crn<15H6> PMID:17178401; crn<26H8> PMID:17178401; 1 more
- Csp: Csp<DG29203> (conditional) PMID:22952455; Csp<R1> PMID:15745946
- ct: ct<C145> (somatic clone) PMID:18093520; ct<C145> (somatic clone) PMID:17276922; ct<db3> PMID:17276922; 1 more
- cta: cta<5> PMID:17560973
- CtBP: CtBP<87De-10> (somatic clone - Minute background, third instar larval stage) PMID:20730908
- ctp: ctp<G0153> (P-stage) PMID:26540204
- Ctr9: Ctr9<09P004> PMID:26092715; Ctr9<12P023> (embryonic stage) PMID:27520958; Ctr9<12P023> PMID:26092715
- Cul1: Cul1<EX> (somatic clone, third instar larval stage) PMID:24068890; Cul1<k01207> PMID:16880123; Cul1<EX> (pupal stage, somatic clone) PMID:24068890; 1 more
- Cul3: Cul3<gft8> PMID:15843622; Cul3<gft2> PMID:15843622
- Cul4: Cul4<JJ11> (larval stage, somatic clone) PMID:31170139; Cul4<G1-3> (larval stage, somatic clone) PMID:31170139; Cul4<JJ11> (larval stage) PMID:31170139; 1 more
- cup: cup<Δ212> (semidominant, third instar larval stage) PMID:26102195
- cv-c: cv-c<1260> (embryonic stage) PMID:20384791; cv-c<1> PMID:21228159
- cyc: cyc<01> (adult stage) PMID:39432537
- CycA: CycA<3> PMID:15580266; CycA<C8LR1> (embryonic stage) PMID:20890296
- CycE: CycE<AR95> (homeotic) PMID:15580266; CycE<02C043> PMID:26092715; CycE<03F083> PMID:26092715; 3 more
- CycT: CycT<11A005> PMID:26092715
- Cyfip (Cytoplasmic FMR1 interacting protein): Cyfip<I471V> (adult stage, dominant) PMID:37704042; Cyfip<85.1> (dominant, larval stage) PMID:17894861; Cyfip<85.1> (dominant) PMID:15385157; 1 more
- Cyp303a1: Cyp303a1<2> PMID:15327788
- D: D<89> (adult stage) PMID:22648855; D<r72> PMID:12183374; D<87> PMID:11874912; 1 more
- da: da<10> (somatic clone) PMID:22078884; da<10> (embryonic stage) PMID:26621827; da<10> (larval stage, somatic clone) PMID:39041866
- DAAM: DAAM<Ex4> (adult stage) PMID:35563792; DAAM<Ex1> (adult stage) PMID:26801180; DAAM<Ex4> (adult stage) PMID:26801180; 7 more
- Dab: Dab<EC1> PMID:21606364
- dac: dac<3> PMID:15818552
- Dad: Dad<j1E4> (third instar larval stage) PMID:23439121; Dad<j1E4> (third instar larval stage) PMID:28912273; Dad<j1E4> (third instar larval stage) PMID:21041451; 4 more
- dally: dally<unspecified> PMID:17164414; dally<ΔGAG> (larval stage) PMID:38072044
- dap: dap<7867> (embryonic stage, recessive) PMID:27070787; dap<4> (embryonic stage) PMID:20346138; dap<02P040> PMID:26092715; 4 more
- dar1: dar1<3010> (somatic clone) PMID:26490864; dar1<3232> (somatic clone) PMID:26490864; dar1<unspecified> (larval stage, somatic clone) PMID:26490864; 2 more
- Dark: Dark<CD4> (adult stage) PMID:23784845; Dark<js1> (larval stage) PMID:38996053; Dark<CD4> PMID:16980964
- daw: daw<Δ2> (embryonic stage) PMID:17119022; daw<Δ1> (embryonic stage) PMID:19241394; daw<Δ1> (embryonic stage) PMID:17119022; 5 more
- Dbct: Dbct<Δ> (adult stage, dominant) PMID:39838082; Dbct<Δ> (adult stage) PMID:32680850
- dbo: dbo<c04604> (third instar larval stage) PMID:27736876; dbo<henji-1> (third instar larval stage) PMID:27736876
- Dbp21E2: Dbp21E2<1> (adult stage, progressive, somatic clone) PMID:22794106
- Dbx: Dbx<Δ48> (late embryonic stage) PMID:30837222
- Dcr-1: Dcr-1<Q1147X> (somatic clone) PMID:19005053; Dcr-1<LL06357> (somatic clone); Dcr-1<LL06357> (somatic clone) PMID:19013069; 1 more
- DCTN1-p150: DCTN1-p150<Gl-1> PMID:10208745; DCTN1-p150<Gl-1> (adult stage, dominant) PMID:19948010; DCTN1-p150<Gl-1> (pupal stage) PMID:9369146
- Delta (delta): Delta<EP3816.A> (neurogenic phenotype) PMID:16326033; Delta<RF> (embryonic stage, heat sensitive) PMID:21901108; Delta<unspecified> (embryonic stage) PMID:21901108; 1 more
- Dg: Dg<O55> PMID:25232965; Dg<O86> PMID:25232965; Dg<323> (somatic clone, third instar larval stage) PMID:17215867; 1 more
- dgt5: dgt5<LE10> (larval stage, somatic clone) PMID:38587100
- dgt6: dgt6<19A> (larval stage, somatic clone) PMID:38587100
- Dhc64C: Dhc64C<4-19> (somatic clone) PMID:11056531
- dia: dia<js1> (larval stage) PMID:38996053
- Diap1: Diap1<4> PMID:16880123; Diap1<6-3s> PMID:16880123
- dimm (dimmed): dimm<KG02598> PMID:26092715
- DIP-alpha: DIP-α<null1> (adult stage) PMID:35385751
- DIP-beta: DIP-β<1-95> (adult stage, dominant) PMID:31300277
- Dld: Dld<Δ> (adult stage, dominant) PMID:39838082
- dlg1: dlg1<6> (pupal stage, recessive) PMID:7946331; dlg1<12> (pupal stage, recessive) PMID:7946331; dlg1<7> PMID:10458610; 7 more
- Dlic: Dlic<2> (somatic clone) PMID:18758452; Dlic<1157> (somatic clone) PMID:18758451; Dlic<1157> (clone of cells, larval stage) PMID:25653345; 1 more
- Dll: Dll<7> (dominant, embryonic stage) PMID:22307614
- Dmtn: Dmtn<e01970> (adult stage, recessive) PMID:23409049
- dnc: Pde4<dnc-M14> PMID:8893024; Pde4<dnc-M14> PMID:8893023; Pde4<dnc-M14> PMID:10818133; 3 more
- dnr1: dnr1<2-133> (adult stage, progressive, recessive) PMID:23613578
- dock (dreadlocks): dock<04723> (somatic clone) PMID:12702880; dock<3> (embryonic stage, recessive) PMID:10068645; dock<04723> (cell non-autonomous, somatic clone) PMID:12588847; 7 more
- dom: dom<LL05537> (recessive) PMID:21284845
- dpn: dpn<1> (third instar larval stage) PMID:10660675; dpn<7> (larval stage) PMID:23056424; dpn<7> (somatic clone) PMID:23056424
- dpr10: dpr10<MI03557-TG4.1> (larval stage) PMID:36271407; dpr10<null> (adult stage) PMID:35385751; dpr10<14-5> (larval stage) PMID:36271407
- dpr11: dpr11<MI02231> (third instar larval stage) PMID:26687361
- dpr6: dpr6<null> (adult stage) PMID:35385751
- Dr: Dr<lacZ-Δ89> (embryonic stage 15, recessive) PMID:16929521; Dr<Δ68> (embryonic stage 15) PMID:16929521; Dr<lacZ-Δ89> (embryonic stage 12) PMID:16929521; 3 more
- drd: drd<lwf> PMID:29371099
- Dredd: Dredd<D55> (adult stage) PMID:23784845
- Drice: Drice<Δ1> (adult stage) PMID:23784845; Drice<17> (adult stage) PMID:23784845
- drl: drl<R343> PMID:19369566; drl<2> (adult stage) PMID:17934456; drl<unspecified> (adult stage) PMID:25378162
- Drl-2: Drl-2<E124> PMID:19369566
- Dronc: Dronc<ΔA8> PMID:16980964; Dronc<51> PMID:16880123; Dronc<11> PMID:16880123; 1 more
- drosha: drosha<ΔE859K> PMID:24474768
- Drp1: Drp1<1> (adult stage, somatic clone) PMID:31101394; Drp1<2> (adult stage, somatic clone) PMID:31101394
- drpr: drpr<Δ5> (P-stage) PMID:39191750; drpr<indel> (P-stage) PMID:39191750; drpr<Δ5> (adult stage, conditional) PMID:38643298; 9 more
- ds: ds<05142> (late third instar larval stage) PMID:25074684
- Dscam1: Dscam1<10.27.25> (dominant) PMID:17851526; Dscam1<3.31.8> (dominant) PMID:17851526; Dscam1<6.5.9> (dominant) PMID:17851526; 45 more
- Dscam2: Dscam2<10A> (adult stage, recessive, somatic clone) PMID:25175881; Dscam2<10B> (adult stage, recessive, somatic clone) PMID:25175881; Dscam2<null-1> (adult stage, recessive, somatic clone) PMID:25175881; 7 more
- Dscam3: Dscam3<c02826> PMID:18948420
- dsf: dsf<1> PMID:9023356
- dsh (dishevelled): dsh<1> (dominant) PMID:17032066; dsh<6> (dominant) PMID:17032066; dsh<6> (adult stage, dominant) PMID:24303071; 7 more
- Dsk: Dsk<EP3632> (third instar larval stage) PMID:22331845; Dsk<f02468b> (third instar larval stage) PMID:22331845
- Dsor1: Dsor1<LH110> (embryonic stage) PMID:21683597
- dsx: dsx<23> PMID:16753560
- Dysb: Dysb<e01028> (wandering third instar larval stage) PMID:28317021; Dysb<e01028> (wandering third instar larval stage, conditional) PMID:28317021; Dysb<e01028> (third instar larval stage) PMID:27927957

Identifier: FBcv:0000435
Synonyms: neuroanatomy defective
Parent terms: is a phenotype
